Organism: Rattus norvegicus
Source: miEAA, GO Annotations indirect mature

microRNAs (3):
rno-miR-150-5p rno-miR-290 rno-miR-342-3p

microRNA set: protein targeting to membrane (GO:0006612)
